Joubert syndrome 4
Rattus norvegicus, Alliance of Genome Resources disease annotations

A Joubert syndrome that has material basis in deletions of the NPHP1 gene on chromosome 2q13.

Identifier: DOID:0110999
Synonyms: JBTS4; Joubert syndrome with renal defect
Parent terms: is a Joubert syndrome; is a cystic kidney disease; is a retinal degeneration
Evidence codes: IEA electronic annotation

Associated genes (3):
- Ahi1 (Abelson helper integration site 1): implicated via orthology, IEA based on AHI1 (Hsa)
- Nphp1 (nephrocystin 1): implicated via orthology, IEA based on NPHP1 (Hsa)
- Nphp4 (nephrocystin 4): implicated via orthology, IEA based on NPHP4 (Hsa)
